# ZNF41 (zinc finger protein 41)

Organism: Homo sapiens
Source: ChEA3 tissue library, circulatory
Content: genes co-expressed with the factor in samples of this tissue

Co-expressed genes (300):
ZNF354C, ZNF699, ZNF658, FABP2, ZNF17, ZNF721, ZSCAN12, MMAA, MARK2P4, ZNF569, RP11-347H15.3, FCF1P7, GPATCH2, RPL39P28, METTL4, CTD-2509G16.1, ZNF649, CLNK, GTF2H2C, AC074338.4, RP11-819M15.2, SSX5, HIGD1AP14, FADS2B, SYCP2,
MYBPC2, HMGB3P18, OR2T11, RP11-108K3.5, HTR5BP, TMPRSS11A, RP11-741G21.1, AC004920.2, RPL13AP, SUGT1P2, PCDHB15, CTXND1, HCG4P11, GPR55, FAT2, RPL37P10, SMIM11P1, TMPRSS11CP, NDUFB9P1, HMGN2P34, C1GALT1P1, RP11-141C7.5, OR10AA1P, TMPOP1, AMER1,
CTD-2200P10.3, GARIN4, DIRC3, DPPA5P1, CYCSP44, H2BC2P, SULT6B1, RP11-63A23.2, EIF4E2P2, RP11-164O23.5, MTCO2P33, LAIR2, PTP4A1P5, RP11-618I10.3, RP11-589N15.1, RNF43, RP11-158I9.1, RP11-790I12.6, TRAV5, C19orf38, CYCSP28, AGGF1P6, RP11-622A1.1, RP11-420K14.1, EMX1,
RP11-704M14.2, MRPL40P1, RP11-68I18.2, AC007679.4, TRAJ4, RP11-791G16.5, SETP7, OTUD3, FOXE1, CTD-2353N24.1, XTBD1P2, TRAJ50, CYCSP1, EFCAB14P1, ZNF230, TPSD1, BAAT, CLPS, CTD-2647E9.1, RP11-331H13.1, RP11-834C11.12, GOLGA8F, FCGR1CP, AOC1, NDUFS5P3,
ZNF735, RPL31P9, LAMTOR3P2, ARV1, RP11-178C3.1, GPATCH11P1, TPPP, KCNA1, RPSAP73, TRBJ2-1, RPS29P12, MRPS18CP4, ZAR1L, AC107982.4, ILDR1, RP3-477M7.5, RP6-22P16.1, BARX1, CTD-2057J6.2, CYCSP43, GS1-115M3.4, C1DP2, TAS2R4, FAM133CP, EIF4A1P12,
RP11-829H16.1, RP11-190C22.1, CEACAM4, TRAJ32, STK32A, TMEM114, RPL17P11, C1DP4, OR4F13P, HIGD1AP3, ZNF571, SOSTDC1, GPR19, RP11-480N24.4, KLF3P1, GOLGA8G, RPL39P33, A1CF, EIF3KP3, LGALS7B, CTC-470C15.1, ODR4, CYB5AP4, FRMD8P1, RP11-366M4.17,
FFAR1, GFI1, ITIH4, AC007389.2, NDUFB4P12, TMSB10P1, EIF1P1, TRAV9-2, CTD-2309H9.4, RNF180, KLF2P1, ZDHHC11B, RP11-561N12.2, RP11-15P13.1, RPS26P43, TMEM131L, RPL35P6, UBE2V1P3, CPA3, AC108059.2, NMUR1, PCDHB16, SNRPEP5, CCDC144CP, CTD-2006C1.13,
CCL8, RP11-640N20.9, ANAPC4, RP11-446P9.1, FTH1P22, RP5-1118D24.2, RPL31P12, RPL21P50, RP11-102M11.1, GS1-124K5.2, SH3GL3, FAM238A, RP11-410C4.1, RP11-402P6.6, AC009967.3, RP11-973N13.5, AGAP5, RP11-3K24.2, HIGD1AP12, ALKBH8, RPL21P24, CTD-2299I21.1, RP11-240E2.2, RP11-699A7.1, NRN1L,
RP11-14K2.1, AC007325.1, HMGN2P9, HMGN2P24, RPL37P1, CYCSP30, SMIM35, RP11-156G14.6, KLHL28, CTC-398G3.1, VSNL1, NEURL1, RPL37P2, PGR, RP11-159F24.2, AF241726.2, AGGF1P9, RP11-1094M14.7, RP11-820K3.3, WNT10B, AC009362.2, CRLF2, ASGR2, ZNF92, ZNF582,
RP11-1217F2.1, AC007326.1, FBXO16, RP4-566D2.1, RPS27P20, MED28P4, RP11-268I9.4, SKAP1, SDR42E2, SPAG11B, DGKB, COX11, ENTPD3, ZNF10, CIBAR1P2, CMTR2, MTCO3P8, RP11-174N3.4, HMGN2P30, CFHR4, AURKAP1, BP-2168N6.3, POLR3GP1, MS4A2, C1DP3,
RP13-444K19.1, AC092651.1, KRABD5P1, RP4-799P18.5, RP11-366M4.15, CASP8AP2, CICP12, CDKL3, RPS15AP18, F5, RP13-198D9.4, PLEKHM3, EIF1P6, RPS19P1, NCF1B, RASAL1, RP5-1174J21.1, RPS15AP1, CST5, PRORSD1P, HMGB1P19, CYCSP20, AL132640.1, TDRD6, ZNF518A,
RPL31P7, TGDS, RP11-443I9.1, CBX3P8, SNRPGP17, FUT3, CTD-2515C13.1, RP11-709A23.2, LZTFL1, CP, CILK1, CCDC191, KRT17P1, AL049794.1, PCDHB10, CNBD2, ZNF679, NAA35, RPL23AP16, RPL30P11, RP5-828K20.1, MTND4P7, RP11-492I2.1, DISP1, RP11-457M11.6
